# Ewing's sarcoma_Renal Tissue_GSE1822

Organism: Homo sapiens
Source: Harmonizome dataset GEO Signatures of Differentially Expressed Genes for Diseases
Set type: disease perturbation
Association: gene-disease associations by differential expression of gene following disease perturbation
Measurement: gene expression by microarray

Increased expression (300):
CDC37 MINK1 UNC45A BCR SAMD14 NELL2 PMS2P1 JOSD1 B4GALT5 APTX GPN2 CHCHD3 CNNM3 ZFAND3 SMTN RSPH4A DNAJB1 TOR3A SMG9 NEO1 ADAR SINHCAF RIT1 FUT6 SMARCD1
UTP11 TUBB6 CCNB1IP1 ACAT1 BCAS4 SLC29A2 GEMIN7 MPI TIMM44 CPVL STX8 ISCU DAP RAB4A PHACTR4 MYO9B PITPNA ILF3 ABHD4 DDB2 WBP11 TOLLIP FAM131A DYNC1H1 FBXW2
HMOX2 BECN1 IMPDH1 TSPAN3 DPYSL2 TRMT1 UBAP2L TFDP1 IER2 SEC24C DUS1L B4GALT2 PINK1 CAMLG ACP6 MPZL1 PABPC1 HAGH ANGPTL2 HGS TRABD H2BC10 CDV3 CTSO CDK2AP1
RAF1 DECR2 RUNX2 THEM6 BAX ENTPD6 CYP2A6 LMO2 SDF2L1 TRIAP1 UBXN2A SLC12A7 RPL26L1 ATP6V1A LARGE1 SAT1 CSNK2A2 KPNA6 BCL11A ADD1 HDAC5 KLK1 DGKZ RACK1 LARP1
REEP4 EIF4G1 PRCC DUSP3 TUBB7P AHCYL1 LPCAT1 PAF1 ANAPC5 MAPKAP1 ACIN1 ASXL1 TOX4 KRT18 UPF1 ARID5A MNT VGLL4 SREBF2 FADS1 UBR4 UBE2G1 RNF126 GLRX2 MCCC2
PPA2 TMEM43 SETD1A GABARAPL1 EOLA1 STX5 ZFTA SERPINB1 ATP6V0A1 ZBED1 FKBP2 POM121 VAPA NANS AP2B1 SULT1A2 RNF19B CAPRIN1 TRAPPC6A TBC1D9B P4HA2 LGALS3BP DUSP5 COL4A1 ZFP36L2
TEC PPP2R5D KLHL12 P4HB TPD52L2 TRAK1 GALNT2 NAA60 NOC4L CETN2 DAB2 ZER1 NUP210 CD9 SLC12A4 YWHAQ TRRAP ERCC2 ST6GALNAC4 PISD EPHB3 GSS PRR7 UNC13B KCNAB2
FAM50A VASH1 IDH1 MFN2 GSTM2 NKX2-5 SULT1A1 MTMR12 TM9SF4 PPP6C TXNL1 TESK2 TMEM31 MTA1 ASIC1 AMT SLC66A3 ICAM1 PDIA6 JUNB INPP1 SRP14 YIPF2 SARS1 SLC11A1
DNAJA2 C11orf68 PQBP1 VPS37B DAAM2 SPCS2 C1orf174 REXO4 PMP22 XRCC6 RIOX1 PLCG1 CCKAR WIPF2 ATXN7L1 SLC19A1 PPIB NID2 ZC3H4 PTTG1IP RNF7 EZR GATA2 FLJ22184 PRKCZ
ACVR2B PAX4 SHROOM2 IFT46 DNMT3B AGBL5 CABIN1 NDE1 MAPT UBFD1 STAB1 GPR63 DDX56 PLPP1 PI4K2A PPM1H FAM171A1 C2orf42 RNF216 PPM1F GTPBP3 TSPAN6 NHERF1 TNFRSF10B RBM15B
SHMT2 LMTK1 GMEB2 TRAF6 VAC14 PI4KA MRPL15 HPCAL4 BRF2 GRWD1 GPATCH2L EIPR1 ACO1 PATZ1 B2M TSPAN14 BNIP3 TGIF2 MAPRE1 AMZ2 HOXA11 MLH3 CNOT7 NIT2 PLA2G2D
IFNAR2 RBM14 BCAT1 NUDC ENTPD2 BEX4 MAST4 SHISA6 SMG7 POGK EIF4A1 WDR45 RAB8A SGSH ATP1A3 WIPI2 GNB1L TRIB1 BPHL TOP3A LYRM4 PERP STEAP1 ACTG1 SAP30BP

Decreased expression (300):
PCSK5, PPIC, CA2, WFS1, BUB3, MRPL3, RBBP7, RFC4, RTRAF, HPRT1, NEFM, SH3BP5, RPS4X, PEG10, RPL37A, HMGN4, GADD45G, MRPS14, FECH, MRPS35, AAGAB, MADCAM1, SEC22B, NASP, RNF122,
NUP43, PPP1R26, MTX2, ZKSCAN4, TIPARP, NEFL, ACAD8, HMGB3, TLE4, CAP2, NIF3L1, THOP1, CIB1, LXN, HEMK2, HMGN3, RFC3, MAGEF1, SLC25A14, FLJ11292, TMCO1, CADM1, FANCI, RAB11A, FBXW11,
OSGEP, OPTN, C2CD3, MTFR1, FOXG1, RAPGEF5, CFL1, PAX8, SAP18, FHIT, MTCP1, LINC00339, WDR12, ARID5B, PPP2R2B, MICAL2, RMND1, MFSD12, MYL6, TDP1, SNAI2, TIAM2, IVD, DDX39A, TRIM38,
MYL12A, AGK, SYDE1, GCA, GAB1, KRT10, CENPA, HABP4, NFIL3, ATP5PB, CAST, MPPE1, CSDE1, PIGL, TM9SF2, EFHC1, DENND10, IFT54, RREB1, ADGRE1, TK2, GLO1, KLHDC2, C9orf40, CD55,
IDI2-AS1, LIMA1, TPD52, XRCC5, LIPT1, FAM32A, PRKD1, SLCO4C1, MRNIP, VPS13C, PSMA2, NFX1, SLCO1A2, RBM4B, PRC1, CRYBB1, ZNF410, ACTR10, LEPR, UPP1, VPS13A, TES, ATP5PF, SERPINI2, MUS81,
KLHDC10, PTRH2, NDUFB3, SEC14L5, SYK, SERPINB13, TERF2IP, SNX9, PTX3, COMMD10, SLC37A2, RAN, TNC, CHMP5, ANKRD55, CYRIB, DERA, STRA6, MARK1, CES2, C6orf62, SNRPA1, TIMM23, GRSF1, CDK7,
KMT5A, SPTLC2, LRRC8E, KCNJ1, S100PBP, CREBL2, CPA4, NAV2, UBR7, NDUFS4, PXK, MET, SEC11A, ABCB7, LSM1, HDDC2, DTL, CHRNA3, AGPAT2, RRAGD, UTP25, CCDC28A, LYSET, CRYZ, SRRM1,
TASP1, PLGRKT, WHR1, ZNF7, ELOC, PSMA3, PPP2R3A, TTC38, CLEC16A, ANKRD17, CNOT4, RPS3A, TOMM20, NAP1L1, PAPPA, HMBS, RIC8B, FMOD, DCX, PSMC1, SIRT7, TUSC3, ARHGEF9, C2orf68, ABCC3,
MAFG, SLC35C1, DSCC1, RPL18, POMP, NUMB, SLC22A8, SNAPC5, IVNS1ABP, NPM1, NPEPPS, CIAO1, KIF3C, FIG4, RGS6, RPL31, CACYBP, GOLGA7, BPGM, TMEM39A, PXDN, HOXC10, QTMAN, ACTL6A, RGP1,
ID4, VPS37A, ALG5, HEMK1, EPB41L3, ZWINT, ARL3, TRIM13, PRELP, WWC3, RBFA, NECAP1, AP3S1, SNX5, POLRMT, TM2D3, PSMC3IP, DNAJC9, CDR2L, NETO2, DRC4, SPG21, SMG8, USP32, COL13A1,
WASHC2C, SUB1, CACTIN, RFESD, PCMT1, ASB1, GALT, SRP9, OPA1, ENTR1, MAT2B, ALDOB, TTC17, TUBGCP4, ABCC10, PCID2, SKP1, PGRMC1, DSP, RPL26, GPC1, TPRKB, XPO6, PEX16, ALKBH3,
LRP5L, ANKFY1, LMCD1, GLI2, ZCCHC24, ODF2, DFFB, EIF2S2, CCDC191, EP400, CYB5B, CALCR, OR1D2, CHMP7, KRTAP5-8, UBA7, SLC22A5, CLDN18, PIGH, PLPP3, ZNF516, LSM4, DHFR, TMEM164, PHF2

Study: GSE1822
Link: http://www.ncbi.nlm.nih.gov/geo/query/acc.cgi?acc=GSE1822
